ELAVL1
Homo sapiens, miEAA, miRTarBase mature

microRNAs (23):
hsa-miR-125a-5p, hsa-miR-139-3p, hsa-miR-146a-5p, hsa-miR-218-5p, hsa-miR-224-3p, hsa-miR-23c, hsa-miR-296-5p, hsa-miR-29b-3p, hsa-miR-3121-3p, hsa-miR-340-5p, hsa-miR-3926, hsa-miR-4668-3p, hsa-miR-4694-3p, hsa-miR-4769-3p, hsa-miR-519a-3p, hsa-miR-519b-3p, hsa-miR-519c-3p, hsa-miR-522-3p, hsa-miR-548s, hsa-miR-6817-5p, hsa-miR-8063, hsa-miR-9-5p, hsa-miR-93-5p
